Organism: Drosophila melanogaster
Source: Gene Ontology annotations
Aspect: biological process
Evidence codes: IBA biological aspect of ancestor; IDA direct assay; IMP mutant phenotype

Genes annotated directly (8):
- KaiR1D (Kainate-type ionotropic glutamate receptor subunit 1D): involved in, IMP PMID:28658618
- GluRIIA (Glutamate receptor IIA): involved in, IMP PMID:28658618
- hiw (highwire): involved in, IMP PMID:30692130
- CG1909 (uncharacterized protein): involved in, IBA
- FMRFa (FMRFamide): involved in, IDA PMID:21048131
- VGlut (Vesicular glutamate transporter): involved in, IMP PMID:28658618
- spas (spastin): involved in, IMP PMID:15562320
- ohgt (ohgata): involved in, IMP PMID:29530986

GO term: positive regulation of neuromuscular synaptic transmission
Any process that activates or increases the frequency, rate or extent of neuromuscular synaptic transmission.
Identifier: GO:1900075
Parent terms: is a positive regulation of synaptic transmission; is a regulation of neuromuscular synaptic transmission
Regulates: positively regulates neuromuscular synaptic transmission
